Organism: Caenorhabditis elegans
Source: Gene Ontology annotations
Aspect: biological process
Evidence codes: IDA direct assay; IEA electronic annotation; IMP mutant phenotype

Genes annotated directly (7):
- ced-1 (Cell death abnormality protein 1): involved in, IMP PMID:18606143
- egl-5 (Homeobox protein egl-5): involved in, IMP PMID:19232338
- grh-1 (GRHL1/CP2 C-terminal domain-containing protein;Grainyhead-like protein 1 homolog;Grh/CP2 DB domain-containing protein): involved in, IMP PMID:35013237
- nlp-31 (QWGYGGY-amide): involved in, IDA PMID:15048112
- skn-1 (BZIP domain-containing protein;Protein skinhead-1): involved in, IMP PMID:34407394
- smk-1 (Serine/threonine-protein phosphatase 4 regulatory subunit 3-like central domain-containing protein): involved in, IMP PMID:16530049
- tir-1 (ADP-ribosyl cyclase/cyclic ADP-ribose hydrolase;NAD(+) hydrolase tir-1;Sterile alpha and TIR motif-containing protein 1): involved in, IMP PMID:15048112

Genes annotated directly: involved in, IEA (9):
- lys-6 (LYSozyme)
- lys-4 (LYSozyme)
- rab-14 (Ras-related protein Rab-14)
- pmk-1 (Mitogen-activated protein kinase pmk-1)
- bli-3 (Dual oxidase 1)
- ilys-5 (lysozyme)
- duox-2 (NAD(P)H oxidase (H2O2-forming))
- hsf-1 (Heat shock transcription factor hsf-1)
- lys-10 (LYSozyme)

Further genes annotated to more specific terms (218):
ftn-2, pgp-3, lys-5, clec-71, irg-2, vab-9, F17E9.2, his-47, bar-1, spp-1, ced-3, daf-8, his-53, zip-2, goa-1, bpnt-1, plc-1, lin-45, spg-7, abl-1, his-61, his-56, K04F1.9, his-33, maoc-1,
srb-6, daf-2, nhr-112, crh-2, fic-1, F17E9.3, fmo-2, decr-1.1, daf-7, elt-2, his-19, spp-3, his-3, nipi-3, atf-7, his-18, his-57, F53A9.8, his-38, daf-19, pqm-1, his-60, his-64, clec-82, C55A6.7,
his-51, clc-1, F17E9.4, his-46, thn-2, ilys-3, lin-25, hpx-2, Y37H2A.13, zmp-2, Y43C5A.3, math-38, clec-52, nlp-27, dod-22, his-68, his-28, D2096.10, hsp-16.1, ced-4, zip-11, his-21, his-30, atg-16.2, his-16,
his-50, his-5, daf-1, clec-264, pax-1, elt-7, gst-1, F43C11.7, irg-4, F20G2.5, mpk-1, irg-1, his-31, C50F4.8, sek-1, E02H9.1, R11E3.19, ttr-21, cnc-2, gale-1, lys-1, dod-24, eef-2, dct-17, nsy-1,
clec-218, nhr-14, drd-50, dbl-1, dkf-2, his-37, dkf-1, clec-70, his-1, smf-3, his-10, T19D12.4, his-24, pgp-1, unc-32, endu-2, mev-1, kgb-1, tol-1, F40G9.15, atp-2, sca-1, mlk-1, swt-7, mbug-1,
his-65, ksr-1, col-179, his-7, B0024.4, ilys-1, cebp-2, zip-4, C23G10.1, his-14, lipl-5, lgg-2, clec-174, hsp-16.41, daf-3, hsp-16.11, clec-60, xbp-1, fshr-1, col-54, egl-1, hsp-90, spp-5, prx-11, cyp-37B1,
gpa-3, ced-9, dcr-1, ikb-1, hrg-3, spl-2, daf-16, F41C3.8, spp-12, abf-3, lys-7, clec-172, skr-3, sysm-1, rad-8, gpa-2, aqp-1, his-43, T26A8.3, gcy-35, spp-2, Y18H1A.8, lec-8, nlp-62, D2096.13,
abf-2, D2096.5, C49C3.9, adh-1, tpa-1, clec-7, hlh-30, F59A7.2, nasp-1, atfs-1, Y59H11AR.3, skpo-1, his-67, trf-1, F45E4.5, E02H9.9, F26F12.5, thn-1, wwp-1, ssp-37, R08F11.7, sur-2, sma-6, lgg-1, his-26,
T25B9.9, nhr-23, ilys-2, lys-2, K04F1.8, pgp-5, cebp-1, mek-2, acdh-1, clec-78, ilys-6, his-12, irg-5, F17E9.16, grd-3, F32G8.3, clec-61, dct-5

GO term: defense response to bacterium
Reactions triggered in response to the presence of a bacterium that act to protect the cell or organism.
Identifier: GO:0042742
Synonyms: defence response to bacteria; defence response to bacterium; defense response to bacteria
Parent terms: is a defense response; is a response to bacterium
Child terms with annotated genes: defense response to Gram-negative bacterium (170); defense response to Gram-positive bacterium (75); antibacterial innate immune response (12)
